# B-1 B cell homeostasis

Organism: Macaca mulatta
Source: Gene Ontology annotations
Aspect: biological process
Evidence codes: IEA electronic annotation

The process of regulating the proliferation and elimination of B cells of the B-1 subset such that the total number of B-1 B cells within a whole or part of an organism is stable over time in the absence of an outside stimulus. B-1 B cells are a distinct subset of B cells characterized as being CD5 positive, found predominantly in the peritoneum, pleural cavities, and spleen, and enriched for self-reactivity.

Genes annotated directly (1):
- TNFAIP3 (TNF alpha induced protein 3): involved in, IEA

Identifier: GO:0001922
Synonyms: B-1 B lymphocyte homeostasis; B-1 B-cell homeostasis; B-1 B-lymphocyte homeostasis
Parent terms: is a B cell homeostasis
